Organism: Homo sapiens
Source: TFLink, small- and large-scale evidence (part 2 of 2)

Targets, continued:
MTX2, MTX3, MUC1, MUC3A, MUC5B, MUL1, MUS81, MUTYH, MVD, MX2, MXD4, MXI1, MYBBP1A, MYBPC2, MYC, MYD88, MYG1, MYH10, MYH9, MYL11, MYL12A, MYL12B, MYL6B, MYLIP, MYO10,
MYO1C, MYO1F, MYO5A, MYO7A, MYO9A, MYO9B, MYOF, MYORG, MYPOP, MZF1, MZT1, MZT2B, N4BP2, N4BP3, NAA30, NAA35, NAA40, NAA50, NAA60, NAA80, NAB2, NABP1, NABP2, NACC1, NADK2,
NAE1, NAF1, NAGA, NAGLU, NAIF1, NANP, NAPA, NAPB, NAPG, NARF, NASP, NAT14, NAT9, NATD1, NAXD, NAXE, NBEAL1, NBL1, NBPF1, NBR1, NCAPD2, NCAPG, NCAPG2, NCBP1, NCBP2,
NCBP2AS2, NCBP3, NCDN, NCEH1, NCK1, NCKAP5L, NCLN, NCOA3, NCR3LG1, NCSTN, NDC80, NDNF, NDOR1, NDRG1, NDST2, NDUFA11, NDUFA12, NDUFA13, NDUFA2, NDUFA7, NDUFAB1, NDUFAF1, NDUFAF3, NDUFAF4, NDUFAF6,
NDUFAF7, NDUFAF8, NDUFB10, NDUFB4, NDUFB5, NDUFB6, NDUFB7, NDUFB9, NDUFC2-KCTD14, NDUFS1, NDUFS2, NDUFS5, NDUFS8, NDUFV1, NDUFV2, NDUFV3, NECAP2, NECTIN1, NECTIN2, NEDD1, NEDD4, NEDD8, NEDD8-MDP1, NEFH, NEGR1,
NEK11, NEK2, NEK7, NEK9, NELFCD, NEMP1, NEMP2, NES, NET1, NEURL2, NEURL4, NF1, NF2, NFATC1, NFATC2, NFATC2IP, NFE2L1, NFE2L2, NFIL3, NFKB1, NFKB2, NFKBIA, NFKBIB, NFKBIE, NFKBIZ,
NFRKB, NFS1, NFU1, NFX1, NFXL1, NFYA, NGDN, NGEF, NGLY1, NGRN, NHERF1, NHERF2, NHLRC1, NHLRC2, NHLRC3, NHP2, NHS, NIBAN2, NICN1, NID1, NID2, NIF3L1, NIFK, NIP7, NIPA2,
NIPAL3, NIPBL, NIPSNAP1, NISCH, NIT1, NIT2, NKAIN4, NKAP, NKAPD1, NKAPL, NKD1, NKTR, NKX2-3, NKX3-1, NKX3-2, NKX6-1, NLGN1, NLGN2, NLK, NLN, NLRC3, NLRP14, NLRP3, NMB, NME1,
NME2, NME3, NME6, NME7, NMNAT1, NMRK1, NMT1, NNAT, NOA1, NOAZFP, NOC2L, NOC3L, NOCT, NOD1, NOL10, NOL11, NOL12, NOL3, NOL6, NOL7, NOL9, NOLC1, NOM1, NOP10, NOP14,
NOP16, NOP53, NOP58, NOP9, NOPCHAP1, NOS3, NOSIP, NOTCH1, NOVA2, NOXA1, NPAS2, NPAS3, NPAT, NPC1, NPC2, NPDC1, NPFF, NPHP3, NPHP4, NPIPB2, NPL, NPM2, NPM3, NPW, NQO1,
NR1H2, NR2C2, NR2C2AP, NR2F1, NR2F6, NR4A3, NRAS, NRBF2, NRDC, NRDE2, NRL, NRP1, NRROS, NSA2, NSD3, NSDHL, NSL1, NSMCE1, NSMCE2, NSMCE4A, NSUN3, NSUN4, NSUN5, NSUN6, NT5C,
NT5C3A, NT5DC2, NT5DC3, NTAQ1, NTF3, NTHL1, NTMT1, NTNG2, NTPCR, NTRK2, NTSR1, NUAK2, NUB1, NUBP1, NUBP2, NUCB1, NUCB2, NUCKS1, NUDCD1, NUDCD3, NUDT1, NUDT12, NUDT15, NUDT16, NUDT16L1,
NUDT17, NUDT18, NUDT2, NUDT22, NUDT3, NUDT5, NUDT7, NUDT8, NUDT9, NUFIP2, NUMA1, NUMB, NUMBL, NUP107, NUP133, NUP153, NUP155, NUP160, NUP188, NUP214, NUP37, NUP42, NUP43, NUP50, NUP54,
NUP58, NUP88, NUP98, NUS1, NUSAP1, NUTF2, NUTM1, NVL, NXPE3, NXPH3, NXT1, OAF, OAS3, OAZ3, OBI1, OCEL1, OCIAD2, ODAD1, ODAD3, ODAD4, ODC1, ODR4, OFD1, OGA, OGDH,
OGFOD1, OGFOD2, OGFR, OGFRL1, OGG1, OGT, OIP5, OLA1, OMA1, ONECUT2, OOSP3, OPA1, OPA3, OPHN1, ORAI1, ORAI3, ORC1, ORC2, ORC3, ORC5, ORC6, ORMDL1, ORMDL2, ORMDL3, OS9,
OSBP, OSBPL11, OSBPL1A, OSBPL7, OSBPL8, OSGIN2, OSMR, OST4, OSTC, OSTF1, OTOS, OTUB1, OTUD5, OTUD6B, OTUD7B, OTULIN, OVCA2, OXLD1, OXNAD1, OXSM, OXSR1, P2RX4, P2RY1, P2RY2, P3H1,
P3H4, P4HA1, P4HA2, P4HA3, P4HB, P4HTM, PA2G4, PAAF1, PAAT, PABIR2, PABPC1, PABPN1, PACS1, PACS2, PACSIN2, PAF1, PAFAH1B2, PAFAH2, PAGR1, PAICS, PAIP2, PAIP2B, PAK1IP1, PAK4, PALB2,
PALD1, PALS1, PALS2, PAN2, PANK2, PANK3, PANO1, PANX1, PAQR4, PARD6A, PARD6B, PARK7, PARL, PARP11, PARP2, PARP3, PARP4, PARP9, PARPBP, PARS2, PARVB, PASK, PATL1, PATZ1, PAX5,
PAXIP1, PAXX, PBX3, PBXIP1, PC, PCBD2, PCBP1, PCBP2, PCBP4, PCCA, PCDH10, PCDH15, PCDH17, PCDH7, PCDH9, PCDHAC1, PCDHGA11, PCDHGA12, PCDHGC4, PCED1A, PCED1B, PCF11, PCID2, PCIF1, PCLAF,
PCM1, PCMTD1, PCNA, PCNP, PCNT, PCNX3, PCNX4, PCSK4, PCSK5, PCSK7, PCSK9, PCTP, PCYOX1L, PCYT1A, PCYT2, PDAP1, PDCD10, PDCD11, PDCD2, PDCD6, PDCD7, PDCL, PDCL3, PDE11A, PDE12,
PDE4A, PDE5A, PDE6D, PDF, PDGFB, PDGFRA, PDGFRB, PDIA4, PDLIM2, PDLIM5, PDLIM7, PDPK1, PDRG1, PDS5A, PDSS1, PDSS2, PDXP, PDZD2, PDZD7, PDZD8, PDZD9, PEA15, PEAK1, PEBP4, PEF1,
PELI3, PELP1, PEMT, PEPD, PER1, PER3, PERP, PES1, PET100, PET117, PEX1, PEX11A, PEX11B, PEX12, PEX13, PEX14, PEX26, PEX3, PEX39, PEX5, PEX6, PEX7, PFDN2, PFKFB1, PFKFB3,
PFKL, PFN1, PFN3, PGAM5, PGAP2, PGAP4, PGBD2, PGBD3, PGBD4, PGD, PGF, PGGT1B, PGK1, PGM2, PGM2L1, PGP, PGPEP1, PGRMC1, PGS1, PHACTR2, PHB2, PHC3, PHETA1, PHF12, PHF2,
PHF20L1, PHF23, PHF3, PHF5A, PHF6, PHF7, PHIP, PHKA2, PHKB, PHKG1, PHKG2, PHLDA3, PHLDB1, PHLPP1, PHOSPHO2, PHPT1, PHTF2, PHYKPL, PI4K2A, PI4KB, PIANP, PIAS3, PIAS4, PIBF1, PIDD1,
PIERCE2, PIGA, PIGB, PIGBOS1, PIGC, PIGF, PIGG, PIGH, PIGL, PIGM, PIGN, PIGO, PIGP, PIGT, PIGX, PIGZ, PIH1D1, PIH1D2, PIK3C2A, PIK3C2B, PIK3C3, PIK3CA, PIK3R1, PIK3R2, PIK3R3,
PIK3R4, PIKFYVE, PIM1, PIM2, PIM3, PIMREG, PIN1, PIN4, PINLYP, PINX1, PIP4K2C, PIP4P1, PIP5KL1, PITPNC1, PITPNM1, PITRM1, PITX3, PIWIL4, PJA2, PKDCC, PKIA, PKIB, PKN2, PKN3, PKNOX1,
PLA2G15, PLA2G4B, PLA2R1, PLAA, PLAAT4, PLAT, PLAU, PLCD3, PLCD4, PLCG1, PLCL1, PLD3, PLD6, PLEC, PLEK2, PLEKHA1, PLEKHA3, PLEKHA6, PLEKHA7, PLEKHA8, PLEKHB2, PLEKHG2, PLEKHG4B, PLEKHH1, PLEKHH2,
PLEKHH3, PLEKHN1, PLEKHO2, PLGRKT, PLIN3, PLIN5, PLK3, PLK4, PLP2, PLPBP, PLPP1, PLPP2, PLPP5, PLPP6, PLPPR2, PLRG1, PLSCR1, PLSCR3, PLSCR4, PLXDC1, PLXNA2, PLXND1, PMEL, PMF1, PML,
PMM1, PMPCA, PMPCB, PMS1, PMS2, PMVK, PNKD, PNMA2, PNN, PNO1, PNPLA2, PNPLA4, PNPLA7, PNPLA8, PNPO, PNRC1, PNRC2, POC1A, POC5, PODNL1, POFUT1, POFUT2, POFUT4, POGK, POGLUT1,
POGLUT2, POGZ, POLA1, POLA2, POLD1, POLD2, POLD4, POLDIP2, POLDIP3, POLE, POLE3, POLG, POLG2, POLH, POLI, POLK, POLL, POLM, POLN, POLR1A, POLR1B, POLR1D, POLR1E, POLR1F, POLR1G,
POLR2A, POLR2B, POLR2D, POLR2E, POLR2G, POLR2I, POLR2K, POLR2L, POLR2M, POLR3A, POLR3B, POLR3C, POLR3D, POLR3E, POLR3F, POLR3GL, POLR3H, POLR3K, POLRMT, POMK, POMP, POMT2, POP1, POP5, POP7,
PORCN, POT1, POU2F1, POU3F1, POU3F2, POU4F2, POU6F1, PPA2, PPAN, PPARD, PPAT, PPDPF, PPEF1, PPFIA1, PPFIA3, PPHLN1, PPIA, PPIB, PPIC, PPID, PPIG, PPIH, PPIL1, PPIL2, PPIL3,
PPIL4, PPIL6, PPIP5K2, PPM1B, PPM1G, PPM1K, PPM1L, PPM1M, PPME1, PPOX, PPP1CC, PPP1R12C, PPP1R13L, PPP1R14B, PPP1R15A, PPP1R15B, PPP1R16A, PPP1R16B, PPP1R21, PPP1R35, PPP1R3D, PPP1R3F, PPP1R7, PPP1R8, PPP1R9B,
PPP2R1A, PPP2R2D, PPP2R3C, PPP2R5A, PPP2R5B, PPP2R5D, PPP2R5E, PPP3CC, PPP4C, PPP4R2, PPP4R3A, PPP6C, PPP6R1, PPP6R3, PPRC1, PPTC7, PPWD1, PQBP1, PRAC1, PRADC1, PRAF2, PRAG1, PRCC, PRDM10, PRDM11,
PRDM2, PRDM4, PRDX3, PRDX5, PREB, PRELID1, PRELID2, PREPL, PREX1, PRICKLE1, PRICKLE4, PRIMPOL, PRKAB1, PRKAB2, PRKACB, PRKAG3, PRKAR2A, PRKCA, PRKCI, PRKCSH, PRKD2, PRKD3, PRKDC, PRKRIP1, PRKX,
PRMT2, PRMT3, PRMT6, PRMT7, PRMT9, PROCR, PROKR1, PRORP, PROSER1, PROSER3, PROX1, PRP4K, PRPF18, PRPF19, PRPF3, PRPF38A, PRPF38B, PRPF4, PRPF40B, PRPF6, PRPSAP1, PRR11, PRR12, PRR13, PRR14,
PRR14L, PRR15, PRR29, PRR36, PRRC2B, PRRC2C, PRRG2, PRUNE1, PSAP, PSAT1, PSCA, PSD, PSEN1, PSENEN, PSIP1, PSMA1, PSMA2, PSMA5, PSMA7, PSMB1, PSMB4, PSMB6, PSMB7, PSMC1, PSMC3,
PSMC3IP, PSMC4, PSMC5, PSMC6, PSMD10, PSMD11, PSMD12, PSMD3, PSMD4, PSMD7, PSMD8, PSMD9, PSME2, PSME3, PSME3IP1, PSME4, PSMG1, PSPH, PSRC1, PSTK, PSTPIP2, PTBP1, PTBP3, PTCD2, PTCD3,
PTCH2, PTDSS2, PTEN, PTGER1, PTGER4, PTGES2, PTGES3, PTGES3L, PTGR2, PTGR3, PTGS2, PTK2B, PTK6, PTMA, PTMS, PTP4A2, PTPA, PTPDC1, PTPN1, PTPN12, PTPN13, PTPN14, PTPN18, PTPN23, PTPN4,
PTPN6, PTPN9, PTPRA, PTPRG, PTPRH, PTRH2, PTRHD1, PTS, PTTG1, PTTG1IP, PUDP, PUM3, PURB, PUS1, PUS7L, PUSL1, PVR, PWP1, PWWP2A, PWWP3A, PXDC1, PXMP2, PYCARD, PYCR2, PYGB,
PYROXD1, PYROXD2, QNG1, QPCTL, QRICH1, QSER1, QSOX1, R3HCC1L, R3HDM1, R3HDM2, RAB11B, RAB11FIP1, RAB11FIP2, RAB11FIP5, RAB18, RAB1A, RAB1B, RAB21, RAB24, RAB27A, RAB2B, RAB30, RAB32, RAB34, RAB39A,
RAB3A, RAB3D, RAB3GAP2, RAB40C, RAB4A, RAB4B, RAB5A, RAB5B, RAB5C, RAB5IF, RAB6A, RAB7A, RAB8A, RAB8B, RABAC1, RABEP2, RABEPK, RABGAP1, RABGAP1L, RABGEF1, RABGGTA, RAC1, RAC2, RAC3, RAD21,
RAD23A, RAD23B, RAD51, RAD51AP1, RAD51AP2, RAD51C, RAD52, RAD54L, RAD9A, RAF1, RAG1, RAI14, RALA, RALB, RALGAPA1, RALGAPA2, RALGAPB, RALY, RAMAC, RAMP1, RANBP10, RANBP2, RANBP9, RANGAP1, RANGRF,
RAP1GDS1, RAP2A, RAP2B, RAPGEF2, RAPGEF3, RAPGEF6, RAPH1, RAPSN, RARRES1, RARS1, RARS2, RASA1, RASEF, RASGEF1A, RASGRP2, RASIP1, RASL11B, RAVER1, RB1, RBAK, RBBP4, RBBP5, RBBP7, RBIS, RBKS,
RBM10, RBM12, RBM14, RBM15, RBM15B, RBM18, RBM19, RBM22, RBM23, RBM25, RBM26, RBM27, RBM28, RBM3, RBM33, RBM34, RBM39, RBM4, RBM42, RBM43, RBM44, RBM45, RBM48, RBM4B, RBM5,
RBM6, RBMX2, RBMXL1, RBP5, RBPMS, RBSN, RC3H1, RCAN1, RCC1, RCCD1, RCE1, RCHY1, RCN1, RCN2, RCOR1, RCSD1, RDH11, RDH14, RDH5, RECQL, RECQL5, REEP4, RELA, RELCH, RELL1,
RELL2, RELT, REN, REPS1, RER1, RESF1, RETSAT, REV3L, REX1BD, REXO1, REXO4, REXO5, RFC1, RFC2, RFC3, RFESD, RFNG, RFT1, RFTN1, RFWD3, RFX1, RFX3, RFX4, RFX5, RFXANK,
RGL1, RGP1, RGS12, RGS14, RGS5, RGS9BP, RHBDD1, RHBDD3, RHBDF1, RHCE, RHEB, RHEBL1, RHOB, RHOD, RHOG, RHOJ, RHOT2, RHPN1, RIBC1, RIC1, RIC8A, RIC8B, RICTOR, RIDA, RIF1,
RIGI, RILPL1, RIMOC1, RIN1, RIN3, RINL, RINT1, RIOK1, RIOK2, RIPK2, RIPK4, RIT1, RITA1, RLF, RLIM, RMC1, RMI1, RMND1, RMND5B, RMP64, RNASE4, RNASEH1, RNASEH2A, RNASEH2C, RNASEK,
RNASEK-C17orf49, RNASET2, RND1, RNF103, RNF113A, RNF115, RNF121, RNF122, RNF126, RNF130, RNF139, RNF141, RNF144B, RNF151, RNF166, RNF167, RNF168, RNF181, RNF185, RNF187, RNF20, RNF208, RNF214, RNF215, RNF216,
RNF220, RNF25, RNF26, RNF31, RNF34, RNF38, RNF40, RNF41, RNF44, RNF6, RNF7, RNF8, RNFT1, RNFT2, RNGTT, RNMT, RNPEPL1, RNPS1, RO60, ROBO4, ROCK1, ROGDI, ROMO1, RORA, RPA2,
RPAIN, RPAP1, RPE, RPF1, RPF2, RPGR, RPGRIP1L, RPIA, RPL11, RPL12, RPL13, RPL13A, RPL17, RPL17-C18orf32, RPL18, RPL18A, RPL19, RPL21, RPL22L1, RPL23, RPL24, RPL26, RPL27, RPL28, RPL29,
RPL32, RPL34, RPL35, RPL36A, RPL36A-HNRNPH2, RPL36AL, RPL37, RPL38, RPL39, RPL3L, RPL41, RPL5, RPL6, RPL7A, RPL7L1, RPL8, RPLP0, RPLP1, RPLP2, RPP14, RPP25L, RPP38, RPP40, RPRD1A, RPRD1B,
RPRM, RPRML, RPS10, RPS10-NUDT3, RPS11, RPS12, RPS13, RPS14, RPS15, RPS15A, RPS16, RPS19, RPS19BP1, RPS2, RPS20, RPS21, RPS23, RPS24, RPS25, RPS27, RPS3, RPS3A, RPS4X, RPS6, RPS6KA5,
RPS6KB1, RPS6KB2, RPS6KC1, RPS7, RPSA, RRAD, RRAGA, RRAGC, RRAS, RRBP1, RREB1, RRM1, RRM2, RRM2B, RRP1, RRP15, RRP1B, RRP36, RRP7A, RRP8, RRP9, RRS1, RSAD1, RSAD2, RSBN1,
RSBN1L, RSF1, RSL1D1, RSL24D1, RSPH1, RSPH14, RSPH4A, RSPRY1, RSRC2, RSRP1, RSU1, RTBDN, RTCA, RTEL1-TNFRSF6B, RTF2, RTKN2, RTL8A, RTL8C, RTN1, RTN2, RTN3, RTRAF, RTTN, RUBCN, RUNDC1,
RUSC2, RUVBL2, RWDD1, RWDD2A, RWDD2B, RWDD3, RWDD4, RXFP4, RYK, S100A1, S100A11, S100A2, S100A3, S100A5, S100A6, S100B, S1PR1, S1PR2, SAAL1, SAC3D1, SACK1D, SACK1G, SAE1, SAFB, SAFB2,
SALL1, SAMD10, SAMD3, SAMD4A, SAMD4B, SAMD5, SAMM50, SAMTOR, SAP130, SAP30, SAP30BP, SAP30L, SAPCD2, SAR1A, SARNP, SARS1, SARS2, SART1, SASS6, SAT1, SATB2, SAXO1, SAXO2, SAXO6, SAYSD1,
SBF1, SBK1, SBK3, SBNO1, SBNO2, SCAF1, SCAI, SCAMP1, SCAMP2, SCAMP5, SCARA5, SCARF2, SCCPDH, SCFD1, SCFD2, SCGB2B2, SCLT1, SCLY, SCN1B, SCN4A, SCN9A, SCO2, SCRN3, SCUBE2, SCUBE3,
SCYL2, SCYL3, SDAD1, SDE2, SDF2, SDF2L1, SDF4, SDHAF1, SDHAF2, SDHAF4, SDHB, SDHC, SDHD, SDR39U1, SDSL, SEC11A, SEC11C, SEC13, SEC14L1, SEC14L2, SEC14L5, SEC16A, SEC22A, SEC22B, SEC23B,
SEC23IP, SEC24A, SEC24B, SEC24C, SEC63, SECISBP2, SECISBP2L, SEL1L, SELENOF, SELENOH, SELENOK, SELENON, SELENOO, SELENOS, SELENOW, SEM1, SEMA3B, SEMA3D, SEMA4F, SEMA5A, SEMA6A, SEMA6B, SEMA6C, SEMA7A, SENP1,
SENP3, SENP3-EIF4A1, SENP5, SENP7, SEPHS1, SEPSECS, SEPTIN10, SEPTIN11, SEPTIN2, SEPTIN7, SERAC1, SERBP1, SERGEF, SERINC1, SERINC3, SERINC4, SERINC5, SERPINB1, SERPINB8, SERPINE1, SERPINH1, SERPINI1, SERTAD1, SERTAD2, SERTAD3,
SESN1, SESN2, SETD1A, SETD1B, SETD2, SETD3, SETD5, SETD6, SETDB1, SETX, SEZ6L, SEZ6L2, SF1, SF3A1, SF3B1, SF3B3, SF3B5, SF3B6, SFMBT1, SFPQ, SFR1, SFRP1, SFSWAP, SFT2D1, SFT2D2,
SFT2D3, SFXN3, SFXN4, SGK3, SGMS1, SGMS2, SGO1, SGO2, SGPL1, SGPP1, SGSM2, SGTA, SH2B1, SH2B3, SH2D6, SH3BGR, SH3BP1, SH3BP5L, SH3D19, SH3GL1, SH3GL3, SH3GLB1, SH3PXD2B, SH3RF3, SHANK3,
SHC1, SHC3, SHF, SHH, SHKBP1, SHLD1, SHLD3, SHMT1, SHOC2, SHPK, SHPRH, SHROOM1, SIAH2, SIGLEC15, SIGMAR1, SIK2, SIKE1, SIL1, SIM1, SIPA1, SIPA1L1, SIPA1L3, SIRPB2, SIRT2, SIRT3,
SIRT6, SIVA1, SIX2, SIX4, SIX5, SKA2, SKA3, SKIC8, SKP2, SLAIN2, SLBP, SLC12A2, SLC12A6, SLC12A9, SLC15A3, SLC15A4, SLC16A13, SLC16A5, SLC17A7, SLC18B1, SLC19A2, SLC1A1, SLC1A5, SLC20A2, SLC22A11,
SLC22A4, SLC22A8, SLC24A1, SLC25A1, SLC25A10, SLC25A11, SLC25A12, SLC25A14, SLC25A15, SLC25A16, SLC25A19, SLC25A20, SLC25A25, SLC25A27, SLC25A28, SLC25A3, SLC25A32, SLC25A33, SLC25A35, SLC25A37, SLC25A38, SLC25A4, SLC25A40, SLC25A42, SLC25A44,
SLC25A51, SLC25A53, SLC26A11, SLC26A2, SLC26A6, SLC27A6, SLC29A1, SLC2A4, SLC2A6, SLC2A8, SLC30A1, SLC30A2, SLC30A6, SLC30A7, SLC30A9, SLC31A1, SLC33A1, SLC33A2, SLC35A2, SLC35A4, SLC35A5, SLC35B2, SLC35B3, SLC35B4, SLC35D1,
SLC35D3, SLC35E1, SLC35E3, SLC35E4, SLC35F2, SLC35F5, SLC35F6, SLC35G1, SLC35H1, SLC38A10, SLC38A12, SLC38A2, SLC38A6, SLC39A1, SLC39A11, SLC39A3, SLC39A6, SLC3A2, SLC43A1, SLC44A1, SLC45A4, SLC46A3, SLC48A1, SLC49A4, SLC4A11,
SLC4A1AP, SLC4A3, SLC4A7, SLC4A9, SLC50A1, SLC5A4, SLC5A9, SLC60A2, SLC66A3, SLC67A2, SLC71A1, SLC75A1, SLC7A6, SLC7A7, SLC8A2, SLC9A8, SLC9B1, SLCO4A1, SLF1, SLFN11, SLFN12, SLFN13, SLFN5, SLIRP, SLIRP-OT1,
SLIT2, SLTM, SLU7, SLX4, SLX4IP, SLX9, SMAD2, SMAD5, SMAD6, SMAP1, SMARCA4, SMARCAD1, SMARCC1, SMARCC2, SMARCD2, SMC1A, SMC2, SMCHD1, SMCO4, SMCR8, SMG5, SMG7, SMG9, SMIM10, SMIM10L1,
SMIM10L2A, SMIM10L2B, SMIM12, SMIM14, SMIM15, SMIM19, SMIM26, SMIM3, SMIM30, SMIM32, SMIM7, SMIM8, SMNDC1, SMPD1, SMS, SMTNL1, SMU1, SMUG1, SMYD2, SMYD5, SNAI2, SNAI3, SNAP29, SNAP47, SNAPC2,
SNAPC3, SNAPC4, SNAPC5, SNCG, SND1, SNIP1, SNRNP200, SNRNP25, SNRNP40, SNRNP48, SNRNP70, SNRPA, SNRPA1, SNRPB, SNRPB2, SNRPC, SNRPD1, SNRPD2, SNRPD3, SNRPE, SNRPF, SNRPG, SNTA1, SNW1, SNX14,
SNX15, SNX17, SNX19, SNX21, SNX22, SNX25, SNX27, SNX29, SNX3, SNX30, SNX33, SNX4, SNX5, SNX7, SNX8, SOAT1, SOBP, SOCS4, SOCS5, SOD1, SON, SORBS1, SOS1, SOWAHC, SOX12,
SOX2, SOX5, SOX7, SOX8, SP1, SP140L, SP2, SP3, SP4, SP7, SP9, SPA17, SPAAR, SPACA5, SPACA6, SPACDR, SPAG16, SPAG5, SPAG7, SPAG8, SPAG9, SPAST, SPATA1, SPATA12, SPATA17,
SPATA2, SPATA24, SPATA2L, SPATA33, SPATA4, SPATA6, SPATA6L, SPC24, SPCS2, SPCS3, SPDL1, SPDYC, SPECC1L, SPEF1, SPEF2, SPEN, SPG11, SPG7, SPHK2, SPICE1, SPIN1, SPIN4, SPINT3, SPMAP2L, SPOCD1,
SPOP, SPOPL, SPOUT1, SPPL2A, SPRED1, SPRED2, SPRING, SPRY2, SPRYD3, SPSB2, SPTAN1, SPTBN4, SPTBN5, SPTLC1, SPTLC2, SQSTM1, SRD5A1, SREBF1, SREK1IP1, SRF, SRFBP1, SRGAP1, SRGAP3, SRM, SRP14,
SRP19, SRP68, SRPRA, SRR, SRRD, SRRM2, SRRM5, SRRT, SRSF1, SRSF11, SRSF2, SRSF4, SRSF7, SRSF8, SRSF9, SS18L1, SSBP3, SSBP4, SSC5D, SSH2, SSH3, SSNA1, SSPOP, SSR2, SSR3,
SSR4, SSRP1, SSU72, ST13, ST20, ST3GAL1, ST3GAL2, ST6GAL1, ST6GAL2, ST6GALNAC4, STAB1, STAG1, STAG2, STAG3, STAM2, STAMBP, STARD10, STARD13, STARD3, STARD3NL, STARD4, STARD5, STARD6, STARD7, STARD8,
STAT2, STAT3, STAT5B, STAU1, STEAP3, STEEP1, STIL, STIM2, STIMATE, STIMATE-MUSTN1, STIP1, STK10, STK11IP, STK16, STK32A, STK32B, STK36, STK38L, STK4, STK40, STKLD1, STMN3, STMP1, STN1, STOM,
STOML1, STOML2, STPG2, STRADA, STRAP, STRBP, STRIP2, STRN3, STT3B, STUB1, STX10, STX11, STX12, STX16, STX16-NPEPL1, STX5, STX6, STX7, STX8, STXBP1, STXBP3, STXBP4, STYK1, STYX, STYXL1,
SUCLA2, SUCLG2, SUDS3, SUFU, SUGCT, SUGP1, SUGP2, SUGT1, SULF2, SULT2B1, SULT6B1, SUMO1, SUN2, SUOX, SUPT16H, SUPT20H, SUPT3H, SUPT4H1, SUPT5H, SUPT6H, SUPV3L1, SURF1, SURF2, SURF4, SURF6,
SUV39H2, SVBP, SWSAP1, SWT1, SYAP1, SYCE3, SYCP2, SYDE1, SYF2, SYMPK, SYN1, SYNCRIP, SYNE4, SYNGR2, SYNGR4, SYNJ1, SYNJ2, SYPL1, SYS1, SYS1-DBNDD2, SYT11, SYT7, SYTL3, SYVN1, SZRD1,
SZT2, TACC3, TADA1, TADA3, TAF1, TAF10, TAF11, TAF12, TAF13, TAF1A, TAF1B, TAF1C, TAF1D, TAF2, TAF3, TAF5L, TAF6L, TAF7, TAF8, TAF9B, TAFA3, TAL1, TALDO1, TANC1, TANGO2,
TANGO6, TAOK1, TAOK2, TAOK3, TAPBPL, TARBP2, TARS1, TARS2, TAS1R1, TASOR, TASOR2, TASP1, TATDN3, TAX1BP3, TBC1D10B, TBC1D10C, TBC1D15, TBC1D16, TBC1D17, TBC1D2, TBC1D20, TBC1D22A, TBC1D23, TBC1D24, TBC1D25,
TBC1D30, TBC1D5, TBC1D7, TBC1D8, TBC1D9, TBCC, TBCCD1, TBCE, TBCEL, TBL2, TBL3, TBP, TBX10, TBX18, TBX20, TBX5, TBXA2R, TC2N, TCAF1, TCEA1, TCEA2, TCEANC, TCEANC2, TCERG1, TCF12,
TCF3, TCF7, TCF7L1, TCIRG1, TCOF1, TCP1, TCP11L1, TCTA, TCTN1, TCTN3, TDG, TDP1, TDP2, TEAD2, TEAD3, TEAD4, TEC, TECPR1, TECPR2, TEDC2, TEF, TENT4B, TENT5A, TENT5B, TENT5C,
TEP1, TEPSIN, TERB2, TERF1, TERF2IP, TES, TESK1, TESK2, TESMIN, TEX10, TEX14, TEX22, TFAM, TFAP4, TFB1M, TFB2M, TFCP2, TFE3, TFG, TFIP11, TFRC, TGDS, TGFB1, TGFB2, TGFBR2,
TGIF2, TGIF2-RAB5IF, TGM2, TGOLN2, TGS1, THADA, THAP1, THAP10, THAP11, THAP12, THAP4, THAP5, THAP7, THAP8, THAP9, THBD, THBS1, THBS3, THBS4, THEM4, THEM6, THOC2, THOC6, THOC7, THOP1,
THRAP3, THRSP, THUMPD3, THYN1, TIA1, TIAL1, TICAM1, TICAM2, TIE1, TIFA, TIFAB, TIGD1, TIGD2, TIGD3, TIGD4, TIGD7, TIMCC, TIMELESS, TIMM10, TIMM10B, TIMM17A, TIMM21, TIMM29, TIMM44, TIMM8B,
TIMMDC1, TIMP1, TIMP2, TINAGL1, TINF2, TIPE1, TIPIN, TIPRL, TIRAP, TJP3, TKFC, TLCD1, TLCD3B, TLE1, TLE3, TLE6, TLL2, TLN1, TLN2, TLNRD1, TLR5, TM2D2, TM2D3, TM7SF2, TM7SF3,
TM9SF1, TM9SF3, TM9SF4, TMA16, TMA7, TMBIM4, TMBIM6, TMC7, TMC8, TMCC2, TMCO1, TMED1, TMED10, TMED2, TMED3, TMED4, TMED5, TMED7, TMED8, TMED9, TMEM102, TMEM106A, TMEM106C, TMEM107, TMEM11,
TMEM115, TMEM116, TMEM120A, TMEM126A, TMEM126B, TMEM127, TMEM128, TMEM129, TMEM131, TMEM131L, TMEM134, TMEM135, TMEM138, TMEM141, TMEM143, TMEM147, TMEM14A, TMEM14B, TMEM150C, TMEM151A, TMEM154, TMEM160, TMEM161A, TMEM165, TMEM175,
TMEM177, TMEM179B, TMEM182, TMEM183A, TMEM184C, TMEM185A, TMEM185B, TMEM186, TMEM187, TMEM198, TMEM200A, TMEM200B, TMEM201, TMEM203, TMEM204, TMEM205, TMEM208, TMEM214, TMEM217, TMEM218, TMEM222, TMEM223, TMEM230, TMEM231, TMEM232,
TMEM234, TMEM238, TMEM242, TMEM248, TMEM256, TMEM256-PLSCR3, TMEM258, TMEM267, TMEM268, TMEM33, TMEM35B, TMEM38A, TMEM39A, TMEM41A, TMEM41B, TMEM44, TMEM45A, TMEM52, TMEM53, TMEM59, TMEM60, TMEM63A, TMEM67, TMEM68, TMEM69,
TMEM70, TMEM71, TMEM79, TMEM80, TMEM87A, TMEM87B, TMEM8B, TMEM92, TMEM98, TMEM9B, TMIE, TMPO, TMSB10, TMSB4X, TMTC2, TMTC3, TMUB1, TMUB2, TMX1, TMX2, TNFAIP1, TNFAIP8, TNFRSF10A, TNFRSF10B, TNFRSF10D,
TNFRSF18, TNFRSF1A, TNFSF14, TNFSF9, TNIK, TNIP1, TNKS, TNKS2, TNNC2, TNNI3K, TNPO3, TNRC6B, TNRC6C, TNS1, TNS2, TNS3, TOB2, TOGARAM1, TOLLIP, TOM1L2, TOMM20, TOMM20L, TOMM22, TOMM34, TOMM40,
TOMM5, TOMM6, TOMM7, TONSL, TOP1, TOP2A, TOP2B, TOP3A, TOPORS, TOR1A, TOR1AIP2, TOR1B, TOR2A, TOR4A, TOX2, TP53, TP53BP1, TP53BP2, TP53INP1, TP53RK, TP53TG5, TPBGL, TPCN1, TPD52L2, TPGS1,
TPI1, TPM1, TPM2, TPM4, TPMT, TPP1, TPPP3, TPR, TPRA1, TPRG1L, TPRKB, TPRN, TPST1, TPT1, TPX2, TRA2B, TRABD2A, TRAF1, TRAF3, TRAF4, TRAF6, TRAF7, TRAFD1, TRAIP, TRAM1,
TRAM2, TRAPPC1, TRAPPC10, TRAPPC11, TRAPPC12, TRAPPC13, TRAPPC14, TRAPPC2, TRAPPC2B, TRAPPC3, TRAPPC4, TRAPPC6A, TRAPPC6B, TRERF1, TREX1, TREX2, TRIAP1, TRIB1, TRIB3, TRIL, TRIM11, TRIM21, TRIM24, TRIM25, TRIM28,
TRIM3, TRIM33, TRIM35, TRIM37, TRIM4, TRIM44, TRIM52, TRIM56, TRIM65, TRIM66, TRIM68, TRIM7, TRIM71, TRIM8, TRIOBP, TRIP10, TRIP13, TRIP4, TRIR, TRMO, TRMT1, TRMT10A, TRMT10B, TRMT10C, TRMT11,
TRMT112, TRMT13, TRMT1L, TRMT2A, TRMT6, TRMT61B, TRNAU1AP, TRNT1, TROAP, TRPC4AP, TRPM4, TRPT1, TSC22D2, TSC22D4, TSEN15, TSEN2, TSEN54, TSFM, TSGA10, TSHZ1, TSLIG1, TSLIG2, TSLIG3A, TSLIG3B, TSLIG3C,
TSN, TSNARE1, TSNAX, TSNAX-DISC1, TSNAXIP1, TSPAN10, TSPAN15, TSPAN16, TSPAN17, TSPAN31, TSPAN5, TSPYL1, TSPYL2, TSPYL4, TSPYL5, TSR3, TSSC4, TSSK3, TSSK6, TST, TSTD1, TSTD2, TTBK2, TTC1, TTC12,
TTC13, TTC14, TTC16, TTC17, TTC19, TTC21A, TTC23, TTC27, TTC29, TTC31, TTC32, TTC38, TTC39B, TTC4, TTC7A, TTC9, TTC9C, TTF1, TTF2, TTI1, TTL, TTLL1, TTLL12, TTLL13, TTLL3,
TTLL4, TTPAL, TTYH2, TUBA1A, TUBA1C, TUBA4A, TUBB4B, TUBB6, TUBD1, TUBE1, TUBG1, TUBG2, TUBGCP6, TUFM, TUFT1, TULP2, TULP3, TULP4, TUSC2, TUT1, TUT7, TWF1, TWIST2, TWNK, TWSG1,
TXLNA, TXLNG, TXN2, TXNDC11, TXNDC12, TXNDC16, TXNDC17, TXNRD2, TYK2, TYMP, TYMS, TYSND1, TYW1B, TYW2, TYW3, TYW5, TZMP1, U2AF1L4, U2AF2, UACA, UAP1, UAP1L1, UBA1, UBA2, UBA52,
UBA6, UBAC1, UBAC2, UBALD1, UBALD2, UBAP1, UBAP2, UBASH3B, UBB, UBC, UBE2B, UBE2C, UBE2D1, UBE2D3, UBE2F, UBE2F-SCLY, UBE2G1, UBE2I, UBE2J1, UBE2J2, UBE2K, UBE2L6, UBE2M, UBE2Q1, UBE2S,
UBE2T, UBE2V1, UBE2V2, UBE2Z, UBE3A, UBE3B, UBE3D, UBE4A, UBE4B, UBFD1, UBIAD1, UBL5, UBL7, UBLCP1, UBQLN4, UBR1, UBR2, UBR3, UBR4, UBR5, UBTD1, UBTF, UBXN1, UBXN2A, UBXN2B,
UBXN4, UBXN6, UCK1, UCKL1, UCN2, UCP2, UEVLD, UFD1, UFL1, UFM1, UFSP1, UFSP2, UGCG, UGDH, UGGT1, UGGT2, UGP2, UGT1A1, UHRF2, UIMC1, ULBP2, ULK3, ULK4, UMAD1, UMPS,
UNC13D, UNC45A, UNC50, UNC5B, UNC5C, UNK, UPF1, UPF2, UPF3A, UPF3B, UPK2, UPP1, UPP2, UQCC2, UQCC4, UQCC5, UQCC6, UQCR10, UQCR11, UQCRH, UQCRQ, URB1, URB2, URM1, UROS,
USE1, USF1, USF3, USO1, USP1, USP10, USP15, USP16, USP19, USP2, USP24, USP27X, USP3, USP30, USP33, USP34, USP35, USP37, USP38, USP39, USP40, USP42, USP46, USP48, USP49,
USP5, USP51, USP53, USP8, USP9X, USPL1, UST, UTP14A, UTP15, UTP18, UTP20, UTP23, UTP25, UTP3, UTP6, UTRN, UVRAG, UVSSA, UXT, VAC14, VAMP1, VAMP3, VAMP4, VAMP8, VAPB,
VASP, VAT1L, VAV2, VAV3, VCF2, VCPIP1, VCPKMT, VDAC1, VDAC2, VEGFA, VGLL2, VIPAS39, VIRMA, VMA12, VMA21, VMA22, VMAC, VMO1, VMP1, VPS11, VPS13B, VPS13C, VPS16, VPS18, VPS25,
VPS26B, VPS26C, VPS28, VPS29, VPS33A, VPS33B, VPS36, VPS37A, VPS37C, VPS37D, VPS39, VPS4B, VPS54, VPS8, VPS9D1, VRK1, VRK3, VRTN, VSIG10, VSIG2, VSIR, VTA1, VTI1A, VTI1B, VWA8,
WAC, WAS, WASF1, WASF2, WASHC3, WASHC5, WASL, WBP1, WBP11, WBP1L, WBP4, WDCP, WDFY1, WDFY2, WDFY3, WDHD1, WDR1, WDR11, WDR12, WDR18, WDR19, WDR24, WDR25, WDR27, WDR3,
WDR33, WDR35, WDR37, WDR4, WDR43, WDR44, WDR45, WDR45B, WDR48, WDR53, WDR54, WDR55, WDR5B, WDR62, WDR7, WDR73, WDR74, WDR75, WDR77, WDR82, WDR87, WDR89, WDR90, WDR91, WDR93,
WDSUB1, WDTC1, WEE1, WFDC3, WFS1, WHAMM, WHRN, WIPF1, WIPF2, WIPI1, WIPI2, WNK1, WNT2B, WNT4, WNT7B, WRAP53, WRNIP1, WSB1, WT1, WWC2, WWP1, WWP2, XAB2, XBP1, XKR6,
XKR9, XPC, XPNPEP3, XPO1, XPO5, XPO6, XPO7, XPOT, XRCC2, XRCC3, XRCC4, XRCC6, XRN1, XRN2, XRRA1, XXYLT1, XYLB, YAE1, YAF2, YAP1, YBEY, YBX1, YDJC, YES1, YIF1A,
YIPF1, YIPF2, YIPF3, YIPF4, YIPF5, YIPF7, YJU2, YKT6, YLPM1, YME1L1, YOD1, YPEL2, YPEL4, YRDC, YTHDF2, YTHDF3, YWHAB, YWHAG, YWHAH, YWHAQ, YWHAZ, YY1AP1, ZAR1L, ZBED11, ZBED3,
ZBED5, ZBED8, ZBED8L, ZBTB1, ZBTB17, ZBTB20, ZBTB21, ZBTB25, ZBTB26, ZBTB3, ZBTB32, ZBTB33, ZBTB34, ZBTB35, ZBTB37, ZBTB4, ZBTB40, ZBTB41, ZBTB42, ZBTB43, ZBTB47, ZBTB48, ZBTB49, ZBTB5, ZBTB6,
ZBTB7B, ZC2HC1A, ZC2HC1C, ZC3H10, ZC3H11D, ZC3H12D, ZC3H13, ZC3H14, ZC3H15, ZC3H18, ZC3H4, ZC3H6, ZC3H7A, ZC3H7B, ZC3H8, ZC3HAV1, ZC3HAV1L, ZC3HC1, ZCCHC17, ZCCHC2, ZCCHC24, ZCCHC4, ZCCHC7, ZCCHC9, ZCRB1,
ZCWPW1, ZCWPW2, ZDHHC12, ZDHHC13, ZDHHC14, ZDHHC16, ZDHHC2, ZDHHC21, ZDHHC24, ZDHHC4, ZDHHC5, ZDHHC6, ZDHHC7, ZEB1, ZEB2, ZFAND3, ZFAND4, ZFAND5, ZFAT, ZFHX2, ZFP28, ZFP36L1, ZFP36L2, ZFP41, ZFP62,
ZFP69B, ZFP82, ZFP91, ZFP91-CNTF, ZFP92, ZFPL1, ZFPM2, ZFTA, ZFYVE16, ZFYVE19, ZFYVE21, ZFYVE27, ZFYVE9, ZGPAT, ZGRF1, ZHX1-C8orf76, ZHX2, ZKSCAN1, ZKSCAN2, ZKSCAN3, ZKSCAN4, ZKSCAN5, ZKSCAN7, ZKSCAN8, ZMAT5,
ZMIZ1, ZMIZ2, ZMPSTE24, ZMYM2, ZMYM5, ZMYM6, ZMYND11, ZMYND12, ZMYND8, ZNF101, ZNF107, ZNF117, ZNF12, ZNF121, ZNF132, ZNF133, ZNF134, ZNF136, ZNF138, ZNF142, ZNF146, ZNF148, ZNF16, ZNF160, ZNF165,
ZNF169, ZNF17, ZNF174, ZNF175, ZNF18, ZNF180, ZNF181, ZNF182, ZNF184, ZNF189, ZNF195, ZNF2, ZNF20, ZNF202, ZNF207, ZNF212, ZNF214, ZNF215, ZNF221, ZNF222, ZNF224, ZNF226, ZNF227, ZNF229, ZNF230,
ZNF233, ZNF234, ZNF235, ZNF236, ZNF239, ZNF25, ZNF250, ZNF256, ZNF26, ZNF263, ZNF264, ZNF266, ZNF267, ZNF268, ZNF274, ZNF277, ZNF280C, ZNF281, ZNF283, ZNF284, ZNF285, ZNF292, ZNF30, ZNF302, ZNF304,
ZNF316, ZNF317, ZNF318, ZNF319, ZNF32, ZNF320, ZNF321P, ZNF322, ZNF324, ZNF324B, ZNF326, ZNF329, ZNF331, ZNF335, ZNF337, ZNF33A, ZNF33B, ZNF34, ZNF341, ZNF343, ZNF345, ZNF346, ZNF35, ZNF354A, ZNF354B,
ZNF354C, ZNF367, ZNF383, ZNF384, ZNF394, ZNF396, ZNF397, ZNF398, ZNF404, ZNF407, ZNF408, ZNF41, ZNF410, ZNF416, ZNF418, ZNF419, ZNF425, ZNF432, ZNF436, ZNF438, ZNF44, ZNF440, ZNF441, ZNF443, ZNF449,
ZNF45, ZNF460, ZNF461, ZNF470, ZNF473, ZNF484, ZNF485, ZNF487, ZNF490, ZNF496, ZNF497, ZNF500, ZNF501, ZNF502, ZNF503, ZNF510, ZNF511-PRAP1, ZNF512, ZNF513, ZNF514, ZNF516, ZNF517, ZNF518A, ZNF524, ZNF526,
ZNF527, ZNF528, ZNF530, ZNF543, ZNF546, ZNF547, ZNF548, ZNF549, ZNF550, ZNF551, ZNF552, ZNF555, ZNF557, ZNF561, ZNF562, ZNF564, ZNF566, ZNF567, ZNF568, ZNF569, ZNF57, ZNF570, ZNF573, ZNF575, ZNF576,
ZNF579, ZNF580, ZNF581, ZNF582, ZNF584, ZNF585A, ZNF586, ZNF587B, ZNF589, ZNF593, ZNF594, ZNF597, ZNF598, ZNF599, ZNF605, ZNF609, ZNF616, ZNF620, ZNF621, ZNF622, ZNF624, ZNF625, ZNF625-ZNF20, ZNF627, ZNF628,
ZNF629, ZNF644, ZNF646, ZNF653, ZNF654, ZNF655, ZNF668, ZNF669, ZNF670, ZNF670-ZNF695, ZNF671, ZNF672, ZNF674, ZNF675, ZNF678, ZNF680, ZNF684, ZNF687, ZNF691, ZNF692, ZNF695, ZNF699, ZNF7, ZNF70, ZNF700,
ZNF703, ZNF708, ZNF709, ZNF710, ZNF718, ZNF721, ZNF74, ZNF740, ZNF746, ZNF749, ZNF75A, ZNF75D, ZNF763, ZNF764, ZNF766, ZNF768, ZNF77, ZNF772, ZNF773, ZNF774, ZNF775, ZNF778, ZNF780A, ZNF780B, ZNF785,
ZNF787, ZNF79, ZNF791, ZNF792, ZNF799, ZNF805, ZNF808, ZNF81, ZNF814, ZNF816, ZNF821, ZNF823, ZNF827, ZNF829, ZNF830, ZNF836, ZNF837, ZNF839, ZNF84, ZNF841, ZNF843, ZNF846, ZNF850, ZNF860, ZNF862,
ZNF865, ZNF91, ZNF92, ZNFX1, ZNHIT1, ZNHIT2, ZNRD2, ZNRF4, ZPR1, ZRANB2, ZRANB3, ZRSR2, ZSCAN12, ZSCAN16, ZSCAN2, ZSCAN20, ZSCAN21, ZSCAN22, ZSCAN23, ZSCAN25, ZSCAN29, ZSCAN30, ZSCAN32, ZSWIM1, ZSWIM3,
ZSWIM4, ZSWIM5, ZSWIM6, ZSWIM7, ZSWIM8, ZSWIM9, ZW10, ZWILCH, ZWINT, ZXDC, ZYX, ZZEF1, ZZZ3

Transcription factor: BMPR1A (bone morphogenetic protein receptor type 1A)
